Organism: Rattus norvegicus
Source: Rat Genome Database disease ontology annotations
Evidence codes: ISO sequence orthology

Genes annotated directly (4):
- Il6 (interleukin 6): ISO PMID:19158563
- Tnfaip6 (TNF alpha induced protein 6): ISO PMID:22297496
- Dapk1 (death associated protein kinase 1): ISO from CTD PMID:23872714
- Clu (clusterin): ISO PMID:15584350

Further genes annotated to more specific terms (64):
Npsr1, Ccl5, Nlrp1a, Scn8a, Tnf, RT1-Db1, RT1-Bb, Il13, Gstp1, Crp, Lama3, Pitx2, Ugp2, Il1rn, Cfb, Il3, Osmr, Ccl11, Il1b, Ccl20, Col1a1, Lamp2, Ccl2, Muc2, Muc16,
Irf1, Ifng, Adam3, Mmp3, Mmp2, Tnc, Il10, Fas, Cx3cr1, Mmp9, Plg, Il17a, Nrtn, Tgfb1, Lck, Ccr5, Muc4, Ccl7, Ccr3, Tlr9, Afg3l2, Lamp2<em1>, RT1-CE13, Pla2g2a, Muc5ac,
Itpr1, Tlr4, Cyp2c6, Icam1, Iqgap1, C3, Pdgfrb, Muc1, Il4r, Sack1h, Adss1, Ptger3, Tlr2, Ptafr

Disease: conjunctival disease
An eye disease affecting the conjunctiva, which is the mucous membrane surrounding the eye and interior of the eyelids.
Identifier: DOID:4251
Synonyms: conjunctival diseases
Parent terms: is a eye disease
Child terms with annotated genes: ocular pterygium-digital keloid dysplasia syndrome (1); ring dermoid of cornea (1); cicatricial pemphigoid (6); pharyngoconjunctival fever (1); conjunctivochalasis (3); conjunctivitis (53); Junctional Epidermolysis Bullosa 2C, Laryngoonychocutaneous (1); Conjunctival Neoplasms (2)
